Organism: Mus musculus (genes given as human orthologs)
Source: Harmonizome dataset MPO Gene-Phenotype Associations
Set type: phenotype
Association: gene-phenotype associations from phenotyping studies of knockout mice
Measurement: association by various assays depending on phenotype

Genes (10):
- FOXC2 (forkhead box C2)
- TMEM107 (transmembrane protein 107)
- HOXA1 (homeobox A1)
- PSIP1 (PC4 and SRSF1 interacting protein 1)
- HECTD1 (HECT domain E3 ubiquitin protein ligase 1)
- PCGF2 (polycomb group ring finger 2)
- NKX3-2 (NK3 homeobox 2)
- HHAT (hedgehog acyltransferase)
- CDX1 (caudal type homeobox 1)
- TCF15 (transcription factor 15)

Set: abnormal exoccipital bone morphology
any structural anomaly of the bone or region on the lateral sides of the great foremen of the skull, which often forms a part of the occipital in the adult, but is usually distinct in the young (Mammalian Phenotype Ontology, MP_0000080)
Link: http://www.informatics.jax.org/searches/Phat.cgi?id=MP:0000080
